Organism: Caenorhabditis elegans
Source: WormBase anatomy annotations

Genes expressed here (30):
- ceh-31 (Homeobox protein ceh-31): WBPaper00060123 | enriched, WBPaper00065841
- acr-5 (Acetylcholine receptor subunit alpha-type acr-5): WBPaper00060815 | enriched, WBPaper00065841
- nlg-1 (Carboxylesterase type B domain-containing protein;Neuroligin-1): WBPaper00035615; WBPaper00038444
- ocr-2 (Ion transport domain-containing protein): WBPaper00060815
- unc-7 (Innexin;Innexin unc-7): WBPaper00034741
- lim-7 (LIM/homeobox protein lim-7): WBPaper00032477
- acr-2 (Acetylcholine receptor subunit beta-type acr-2): WBPaper00060815
- smp-2 (Sema domain-containing protein): uncertain, WBPaper00005258
- lgc-38 (Gamma-aminobutyric acid receptor subunit beta): WBPaper00050266 | enriched, WBPaper00065841
- ace-3 (Carboxylic ester hydrolase): WBPaper00049020
- wrk-1 (Ig-like domain-containing protein): uncertain, WBPaper00033047
- cho-1 (High-affinity choline transporter 1): WBPaper00049020 | enriched, WBPaper00065841
- flp-21 (GLGPRPLRF-amide): WBPaper00006174; WBPaper00024197; WBPaper00050713
- unc-9 (Innexin;Innexin unc-9): WBPaper00034741
- frpr-18 (FMRFamide peptide receptor frpr-18): WBPaper00050063
- lin-41 (Protein lin-41): WBPaper00061922
- unc-17 (Vesicular acetylcholine transporter unc-17): WBPaper00049020; WBPaper00060815 | enriched, WBPaper00065841
- srh-15 (Serpentine Receptor, class H): WBPaper00060815
- glr-5 (GLutamate Receptor family (AMPA)): WBPaper00004567 | enriched, WBPaper00065841
- ace-4 (Carboxylic ester hydrolase): WBPaper00049020
- exc-7 (RRM domain-containing protein): WBPaper00058767
- flp-22 (SPSAKWMRF-amide 3): WBPaper00024197
- flp-32 (FMRF-Like Peptide): WBPaper00060815 | enriched, WBPaper00065841
- daf-9 (3-ketosteroid oxygenase;Cytochrome P450): WBPaper00005054; WBPaper00005086 | uncertain, WBPaper00005086
- dop-6 (G-protein coupled receptors family 1 profile domain-containing protein): WBPaper00050525; WBPaper00060815
- glr-4 (GLutamate Receptor family (AMPA)): WBPaper00004567; WBPaper00060815 | enriched, WBPaper00065841
- tax-2 (Cyclic nucleotide-binding domain-containing protein): uncertain, WBPaper00060815
- sox-2 (HMG box domain-containing protein;Transcription factor sox-2): WBPaper00047042; WBPaper00048517 | enriched, WBPaper00065841
- unc-86 (Transcription factor unc-86): WBPaper00001357; WBPaper00060123; WBPaper00060815 | enriched, WBPaper00065841
- glr-8 (Ionotropic glutamate receptor L-glutamate and glycine-binding domain-containing protein): WBPaper00060815 | enriched, WBPaper00065841

Genes expressed here: WBPaper00060123 (13):
- ceh-58 (Homeobox domain-containing protein)
- ceh-30 (Homeobox protein ceh-30)
- ceh-89 (Homeodomain-only protein)
- ceh-88 (Homeobox domain-containing protein)
- ceh-38 (Homeobox protein ceh-38;One cut domain family member)
- ceh-21 (Homeobox protein ceh-21)
- ceh-82 (Homeobox domain-containing protein)
- ceh-48 (One cut domain family member)
- ceh-74 (Homeobox domain-containing protein)
- ceh-100 (Homeobox domain-containing protein)
- ceh-41 (Homeobox domain-containing protein)
- ceh-39 (Homeobox protein ceh-39)
- ceh-44 (Homeobox protein cut-like ceh-44)

Genes expressed here: enriched, WBPaper00065841 (189):
acc-4, Y119D3B.10, npr-15, gfrl-1, M7.12, F23C8.13, npr-19, brc-2, Y37E11AL.1, lgc-58, C01C4.3, acr-18, ugt-50, agr-1, daf-37, mihp-1, C51E3.10, gnrr-5, C10C6.12, ZK1320.13, C06E4.2, T05E7.4, R13H4.5, neto-1, nep-1,
F35C8.9, dop-5, fbxa-24, C09G1.4, F46C5.2, T25B9.3, mapk-15, Y54G2A.16, cfz-2, kin-4, nlp-1, shw-3, F46C5.7, plc-1, madd-4, C14A11.2, F58A3.4, C03B1.2, cyp-23A1, nhr-138, C08F1.8, nlp-11, fmil-1, frpr-15, gbb-2,
C40H5.2, unc-58, lin-25, cal-1, unc-105, F46C5.4, C30B5.6, nlp-88, ser-6, frpr-19, Y44A6D.6, lron-11, Y50D4B.1, C31H2.14, sol-1, srsy-2, pfut-1, iglr-3, F28E10.1, C05G5.5, cutl-15, grl-9, ZK742.6, D2007.2, lst-5,
cfi-1, grl-8, dbn-1, npr-22, nspg-4, acr-19, pkc-2, DH11.5, nca-2, ZK757.2, ncx-4, F31B12.3, F38B6.2, linc-165, cysl-1, bam-2, cle-1, dmsr-6, kal-1, H35N09.1, H01G02.3, lgc-9, igcm-4, nlp-47, C06E7.2,
Y53F4B.51, try-3, Y44A6D.5, B0252.5, npr-3, npr-2, C44H4.6, twk-29, Y105E8A.1, F14B6.2, npr-28, K10D6.4, R05G6.10, lgc-57, ser-1, C14A11.5, tag-180, B0198.3, arrd-17, W03F9.4, cam-1, C14F11.7, K07F5.8, E01G4.7, sprr-2,
nhr-186, hot-9, C50D2.6, E01G4.5, cha-1, AH9.6, C54D10.5, egl-26, flp-15, C30A5.4, sng-1, pes-4, Y53F4B.12, C37A5.11, T19C4.5, abts-1, C31H5.7, vab-3, npr-6, srab-4, M7.8, T10H10.2, ksr-1, lin-18, hlh-8,
C30A5.16, fmi-1, fbxc-41, nssp-50, kcnl-2, C04C3.6, lgc-46, lgc-39, dmsr-2, clc-7, twk-13, lgc-10, T10B10.4, mtcl-1, Y52B11A.4, M03F8.6, picc-1, glb-29, lgc-40, lrch-1, F26F2.10, ZK816.1, ZC404.15, nlp-35, C33B4.4,
col-163, lron-5, ZK185.2, F57B1.5, W05B10.6, F13E9.11, jkk-1, cutl-22, smd-1, npr-18, ser-5, col-99, ptl-1, best-9

Structure: URAVL
Ring motor neuron
Identifier: WBbt:0004935
Parent terms: is a URA; is a head neuron; part of anterior ganglion (post)
